# ZNF143 (zinc finger protein 143)

Organism: Homo sapiens
Source: ChEA3, Enrichr query co-occurrence library
Content: the 300 genes that most often appear with the factor in gene lists submitted for enrichment analysis

Co-occurring genes (297):
EGR1, BHLHE40, NCOA3, JUN, FOS, MYC, HOOK2, PDPK1, POLR1B, EFNA2, CEBPB, SP1, ATF3, TRAF3, GNPDA1, JUNB, POLR1G, STAT1, DUSP12, DDIT4, KLF6, LRIG1, TGIF1, NR3C1, SERPINB8,
YY1, KLF4, MELTF, DDIT3, AURKB, CTDSP2, ADM, IRF1, SP3, SGK1, CDKN1A, STAT3, BCLAF1, CHD2, FOXO3, HIF1A, LCOR, ETS1, CTCF, ARID5B, OSER1, MAFF, GADD45B, HSPH1, RUNX1,
TCF12, MRPS7, RGS2, SIRT1, CREB1, MAX, SIN3A, MEF2C, FEM1C, TBL1XR1, DDR2, TXNIP, PLK2, SLC38A2, DUSP5, TIPARP, DUSP6, UBC, GADD45A, DHX15, JUND, COLEC11, TCF7L1, BCL6, FANCA,
MCL1, SRCAP, IER3, EPRS1, FOSL2, SMAD3, HSPA8, CD44, FUBP1, DDX21, GTPBP4, STIP1, THBS1, BRIP1, CHD1, NUP98, NFKB1, GATD3, ANXA1, SMC3, PPP1R15A, NFE2L2, MCM2, MRPS12, MEF2A,
BMAL1, RRM1, CELSR1, GDF15, SLC2A1, HNRNPU, CPEB4, GDNF, HBP1, NFKBIA, PIK3R1, NEK7, CCN1, BAZ1A, ID1, TXNRD1, RAD21, TRIB1, MXI1, PFKFB3, SRSF1, EIF5, YWHAZ, ID3, WEE1,
TOB1, ZEB1, SMAD2, PTP4A1, HNRNPR, ENO1, INSIG1, GTF2B, TCF7L2, HOOK1, NFIL3, KLF10, NR5A1, ID2, IL6ST, MAFB, RBPJ, ZFP36, IRF2, ZNF148, REST, IRS2, PITRM1, IFRD1, NR4A2,
HMGB2, NAMPT, EP300, ZNF281, CITED2, MYB, HHAT, CDK6, CUX1, PRDM1, AHR, PRP4K, ARRDC3, LBR, XBP1P1, NR2F2, DDX3X, NUP153, VEGFA, FOSL1, PRNP, ECT2, MTHFD2, THAP1, HERPUD1,
CSTB, CKS2, IVNS1ABP, CSTF3, RRM2, NFYA, POU2F1, TEAD1, ZNF217, PLPPR3, KDM5B, HSF2, GABPA, PXDN, TP53, FOXN2, ACTB, HNRNPA2B1, BRD2, IRF2BP2, SYNCRIP, ZFP36L1, SOX4, NEURL1, SRSF7,
PKN1, PHLDA1, SQSTM1, PIGU, CLIC4, FOSB, SREBF1, MEF2D, AURKA, DNAJA1, TFRC, ELK4, FNDC3B, SRSF10, BTG1, HSP90AA1, DHX9, PRKCSH, SFPQ, IER2, DNPEP, UPF2, SOAT2, ABCB1, LMNB1,
SLC3A2, TSC22D2, ERRFI1, JMJD1C, LIMA1, FOXP1, CHD9, LDLR, CDK1, KPNB1, ENC1, TOP2B, ATF4, TBP, EPC1, MATR3, RND3, MXD1, EMP1, ZFX, POLR2A, ITM2C, NRP1, ANLN, ANXA2,
SP4, NIPBL, ETS2, KIF5B, MTF2, EZH2, TMPO, IDI1, KHSRP, EIF4A2, SLC39A10, E2F1, TOP1, MBNL1, DNMT1, MSH6, CD55, JARID2, DUSP10, XRCC5, GTF2H1, FLI1, PKM, HIVEP2, MKNK2,
TOP2A, SRSF3, HSP90AB1, NFKB2, CHD6, KLF13, MAPK6, KCNH4, E2F3, KDM3A, CEBPG, CCND1, AMD1, QKI, AHNAK, PTMA, MCM7, LDHA, PCF11, SWAP70, PGAP3, PGF
